Organism: Homo sapiens
Source: Enrichr library Jensen DISEASES
Set type: genes associated with a disease
Resource: http://diseases.jensenlab.org/

Genes (11):
- ARAF (A-Raf proto-oncogene, serine/threonine kinase)
- CACNA1F (calcium voltage-gated channel subunit alpha1 F)
- GK (glycerol kinase)
- NDP (norrin cystine knot growth factor NDP)
- NYX (nyctalopin)
- OTC (ornithine transcarbamylase)
- PRICKLE3 (prickle planar cell polarity protein 3)
- RP2 (RP2 activator of ARL3 GTPase)
- TBC1D25 (TBC1 domain family member 25)
- ZNF182 (zinc finger protein 182)
- ZNF41 (zinc finger protein 41)

Gene set: Aland Island eye disease
